HCST (Homo sapiens): relations recorded in curated interaction databases

HCST interacts with ACAD10 (BioGRID) [PMID 33961781]; ADCK1 (BioGRID) [PMID 33961781]; AGPAT5 (BioGRID) [PMID 33961781]; ALG11 (BioGRID) [PMID 33961781]; AP5B1 (BioGRID) [PMID 33961781]; ARL15 (BioGRID) [PMID 33961781]; ARV1 (BioGRID) [PMID 33961781]; ATL2 (BioGRID) [PMID 33961781]; ATL3 (BioGRID) [PMID 33961781]; ATM (BioGRID) [PMID 33961781]; ATP12A (BioGRID) [PMID 33961781]; ATP13A3 (BioGRID) [PMID 33961781]; ATP1A3 (BioGRID) [PMID 33961781]; ATP6V1H (BioGRID) [PMID 33961781]; ATP7A (BioGRID) [PMID 33961781]; ATP8B2 (BioGRID) [PMID 33961781]; ATR (BioGRID) [PMID 33961781]; ATRIP (BioGRID) [PMID 33961781]; BCKDHB (BioGRID) [PMID 33961781]; BCKDK (BioGRID) [PMID 33961781]; BDH1 (BioGRID) [PMID 33961781]; BDNF (IntAct) [PMID 32814053]; BRAT1 (BioGRID) [PMID 33961781]; BRF2 (BioGRID) [PMID 33961781]; BRI3BP (BioGRID) [PMID 33961781].
HCST interacts with BTAF1 (BioGRID) [PMID 33961781]; CD300H (IntAct) [PMID 26221034]; CDC6 (BioGRID) [PMID 33961781]; CDS1 (BioGRID) [PMID 33961781]; CDS2 (BioGRID) [PMID 33961781]; CIAO1 (BioGRID) [PMID 33961781]; CIP2A (BioGRID) [PMID 33961781]; COQ8B (BioGRID) [PMID 33961781]; CTU2 (BioGRID) [PMID 33961781]; D2HGDH (BioGRID) [PMID 33961781]; DDX20 (BioGRID) [PMID 33961781]; DENND11 (BioGRID) [PMID 33961781]; DENND6A (BioGRID) [PMID 33961781]; DIP2A (BioGRID) [PMID 33961781]; DMXL2 (BioGRID) [PMID 33961781]; DNAAF5 (BioGRID) [PMID 33961781]; DNM2 (BioGRID) [PMID 33961781]; DNM3 (BioGRID) [PMID 33961781]; DSTYK (BioGRID) [PMID 33961781]; DYM (BioGRID) [PMID 33961781]; EARS2 (BioGRID) [PMID 33961781]; ECPAS (BioGRID) [PMID 33961781]; EFNB3 (BioGRID) [PMID 33961781]; ELAVL1 (BioGRID) [PMID 19322201]; ERBB2 (BioGRID) [PMID 33961781].
HCST interacts with ERMP1 (BioGRID) [PMID 33961781]; EVI5L (BioGRID) [PMID 33961781]; EXOC8 (BioGRID) [PMID 33961781]; FAM210A (BioGRID) [PMID 33961781]; FAM210B (BioGRID) [PMID 33961781]; FAM241B (BioGRID) [PMID 33961781]; FAM91A1 (BioGRID) [PMID 33961781]; FANCA (BioGRID) [PMID 33961781]; FAR2 (BioGRID) [PMID 33961781]; FASTKD1 (BioGRID) [PMID 33961781]; FASTKD3 (BioGRID) [PMID 33961781]; FCSK (BioGRID) [PMID 33961781]; FOCAD (BioGRID) [PMID 33961781]; FTSJ1 (BioGRID) [PMID 33961781]; GBF1 (BioGRID) [PMID 33961781]; GEMIN2 (BioGRID) [PMID 33961781]; GEMIN4 (BioGRID) [PMID 33961781]; GGCX (BioGRID) [PMID 33961781]; GHDC (BioGRID) [PMID 33961781]; GLMN (BioGRID) [PMID 33961781]; GNPAT (BioGRID) [PMID 33961781]; GPAT3 (BioGRID) [PMID 33961781]; GPD1L (BioGRID) [PMID 33961781]; HARS2 (BioGRID) [PMID 33961781]; HEATR3 (BioGRID) [PMID 33961781].
HCST interacts with HELLS (BioGRID) [PMID 33961781]; HLA-B (HPRD) [PMID 11239445]; HSDL1 (BioGRID) [PMID 33961781]; INTS1 (BioGRID) [PMID 33961781]; INTS2 (BioGRID) [PMID 33961781]; INTS5 (BioGRID) [PMID 33961781]; INTS8 (BioGRID) [PMID 33961781]; IPO13 (BioGRID) [PMID 33961781]; ITPRIPL1 (BioGRID) [PMID 33961781]; JAK1 (BioGRID) [PMID 33961781]; KCNJ8 (BioGRID) [PMID 33961781]; KDSR (BioGRID) [PMID 33961781]; KLRK1 (IntAct/BioGRID/HPRD) [PMID 10426994, 11239445, 20890284]; LAPTM4A (BioGRID) [PMID 33961781]; LAPTM4B (BioGRID) [PMID 33961781]; LARS2 (BioGRID) [PMID 33961781]; LMBRD2 (BioGRID) [PMID 33961781]; LPCAT3 (BioGRID) [PMID 33961781]; LPCAT4 (BioGRID) [PMID 33961781]; LRRC8A (BioGRID) [PMID 33961781]; LRRC8C (BioGRID) [PMID 33961781]; LRRC8D (BioGRID) [PMID 33961781]; LRRC8E (BioGRID) [PMID 33961781]; LSS (BioGRID) [PMID 33961781]; LTN1 (BioGRID) [PMID 33961781].
HCST interacts with MDN1 (BioGRID) [PMID 33961781]; MFN1 (BioGRID) [PMID 33961781]; MICA (HPRD) [PMID 11239445]; MICB (HPRD) [PMID 11239445]; MIGA1 (BioGRID) [PMID 33961781]; MTCH2 (BioGRID) [PMID 33961781]; MTG1 (BioGRID) [PMID 33961781]; MTMR1 (BioGRID) [PMID 33961781]; MTOR (BioGRID) [PMID 33961781]; MTX1 (BioGRID) [PMID 33961781]; MZT2B (BioGRID) [PMID 33961781]; NARS1 (BioGRID) [PMID 33961781]; NCEH1 (BioGRID) [PMID 33961781]; NDFIP1 (BioGRID) [PMID 33961781]; NDFIP2 (BioGRID) [PMID 33961781]; NELFB (BioGRID) [PMID 33961781]; NF1 (BioGRID) [PMID 33961781]; NLRX1 (BioGRID) [PMID 33961781]; NOCT (BioGRID) [PMID 33961781]; NOP9 (BioGRID) [PMID 33961781]; NR2F1 (BioGRID) [PMID 33961781]; OTULIN (BioGRID) [PMID 33961781]; PANX1 (BioGRID) [PMID 33961781]; PCNX3 (BioGRID) [PMID 33961781]; PDK1 (BioGRID) [PMID 33961781].
HCST interacts with PDS5A (BioGRID) [PMID 33961781]; PDS5B (BioGRID) [PMID 33961781]; PGAP4 (BioGRID) [PMID 33961781]; PI4K2B (BioGRID) [PMID 33961781]; PIGN (BioGRID) [PMID 33961781]; PIK3CB (BioGRID) [PMID 33961781]; PIK3R1 (BioGRID) [PMID 10426994]; PKN3 (BioGRID) [PMID 33961781]; PLAA (BioGRID) [PMID 33961781]; PNPLA6 (BioGRID) [PMID 33961781]; POMGNT2 (BioGRID) [PMID 33961781]; PRMT9 (BioGRID) [PMID 33961781]; PTPRA (BioGRID) [PMID 33961781]; RADIL (BioGRID) [PMID 33961781]; RETREG2 (BioGRID) [PMID 33961781]; RETREG3 (BioGRID) [PMID 33961781]; RETSAT (BioGRID) [PMID 33961781]; RFC3 (BioGRID) [PMID 33961781]; RHOBTB3 (BioGRID) [PMID 33961781]; RIGI (BioGRID) [PMID 32513696]; RIMOC1 (BioGRID) [PMID 33961781]; RNF213 (BioGRID) [PMID 33961781]; RTEL1 (BioGRID) [PMID 33961781]; RTTN (BioGRID) [PMID 33961781]; SARM1 (BioGRID) [PMID 33961781].
HCST interacts with SEC14L1 (BioGRID) [PMID 33961781]; SEC22A (IntAct/BioGRID) [PMID 32296183]; SIMC1 (BioGRID) [PMID 33961781]; SLC10A7 (BioGRID) [PMID 33961781]; SLC19A1 (BioGRID) [PMID 33961781]; SLC25A51 (BioGRID) [PMID 33961781]; SLC39A10 (BioGRID) [PMID 33961781]; SLC7A2 (BioGRID) [PMID 33961781]; SMG8 (BioGRID) [PMID 33961781]; SPG11 (BioGRID) [PMID 33961781]; SPOP (HPRD) [PMID 12740575]; SREBF2 (BioGRID) [PMID 33961781]; STARD3NL (IntAct/BioGRID) [PMID 32296183]; STK17B (BioGRID) [PMID 33961781]; STK39 (BioGRID) [PMID 33961781]; SURF1 (BioGRID) [PMID 33961781]; TAMM41 (BioGRID) [PMID 33961781]; TAPBP (BioGRID) [PMID 33961781]; TARBP1 (BioGRID) [PMID 33961781]; TBCD (BioGRID) [PMID 33961781]; TBRG4 (BioGRID) [PMID 33961781]; TCAF2 (BioGRID) [PMID 33961781]; THADA (BioGRID) [PMID 33961781]; TMEM120A (BioGRID) [PMID 33961781]; TMEM120B (BioGRID) [PMID 33961781].
HCST interacts with TMEM161B (BioGRID) [PMID 33961781]; TMEM183A (BioGRID) [PMID 33961781]; TMEM184B (BioGRID) [PMID 33961781]; TMEM186 (BioGRID) [PMID 33961781]; TMEM39B (BioGRID) [PMID 33961781]; TNPO2 (BioGRID) [PMID 33961781]; TNPO3 (BioGRID) [PMID 33961781]; TSC2 (BioGRID) [PMID 33961781]; TTC28 (BioGRID) [PMID 33961781]; TTC8 (BioGRID) [PMID 33961781]; TTYH3 (BioGRID) [PMID 33961781]; TUBA1A (BioGRID) [PMID 33961781]; TUBA1C (BioGRID) [PMID 33961781]; TUBA4A (BioGRID) [PMID 33961781]; TUBB2A (BioGRID) [PMID 33961781]; TUBB3 (BioGRID) [PMID 33961781]; TUBB8 (BioGRID) [PMID 33961781]; TUBGCP4 (BioGRID) [PMID 33961781]; UBE2Q1 (BioGRID) [PMID 33961781]; UBE3C (BioGRID) [PMID 33961781]; ULBP1 (HPRD) [PMID 11239445]; ULBP2 (HPRD) [PMID 11239445]; ULBP3 (HPRD) [PMID 11239445]; UQCRH (BioGRID) [PMID 33961781]; USP24 (BioGRID) [PMID 33961781].
HCST interacts with USP30 (BioGRID) [PMID 33961781]; VAC14 (BioGRID) [PMID 33961781]; VPS8 (BioGRID) [PMID 33961781]; VSTM1 (IntAct/BioGRID) [PMID 32296183]; WDFY3 (BioGRID) [PMID 33961781]; XPO5 (BioGRID) [PMID 33961781]; XPO6 (BioGRID) [PMID 33961781]; XPO7 (BioGRID) [PMID 33961781]; ZDHHC17 (BioGRID) [PMID 33961781]; ZDHHC3 (BioGRID) [PMID 33961781]; ZW10 (BioGRID) [PMID 33961781].
HCST is in a complex with KLRK1 (CORUM) [PMID 11239445]; MICA (CORUM) [PMID 11239445]; MICB (CORUM) [PMID 11239445]; ULBP1 (CORUM) [PMID 11239445]; ULBP2 (CORUM) [PMID 11239445]; ULBP3 (CORUM) [PMID 11239445].